# PMC6857111 F5

Organism: Homo sapiens
Source: Enrichr library PFOCR Pathways 2023
Set type: genes read from a pathway figure of a published paper
Resource: https://pfocr.wikipathways.org/

Genes (27):
BMPER, MXD1, RANBP2, AR, ALDH7A1, CIRSR, SNCA, DMTF1, SCAMP1, PNISR, DCUN1D1, JMY, ZFYVE16, SKP2, RGPD6, GCC2, TH, DAP, LANCL2, USP34, ZBED6, RGPD1, CAMSAP2, BCLAF1, SRM,
RRM2, FHIP1A

Study: PMC6857111
